# retinitis pigmentosa 12

Organism: Caenorhabditis elegans
Source: Alliance of Genome Resources disease annotations
Evidence codes: IEA electronic annotation

A retinitis pigmentosa that has material basis in mutation in the CRB1 gene on chromosome 1q31.3.

Associated genes (1):
- crb-1 (uncharacterized protein): implicated via orthology, IEA based on CRB1 (Hsa), Crb1 (Mmu), crb (Dme)

Identifier: DOID:0110358
Synonyms: retinitis pigmentosa with or without paraarteriolar preservation of retinal pigment epithelium; RP12; RP WITH OR WITHOUT PPRPE; RP WITH OR WITHOUT PRESERVED PARAARTERIOLE RETINAL PIGMENT EPITHELIUM
Parent terms: is a autosomal recessive disease; is a retinitis pigmentosa
